# Dermatitis MP:0001194

Organism: Mus musculus
Source: Enrichr library MGI Mammalian Phenotype Level 4 2024
Set type: genes associated with a phenotype
Resource: http://www.informatics.jax.org/

Genes (60):
- Ackr2 (atypical chemokine receptor 2)
- Adam17 (a disintegrin and metallopeptidase domain 17)
- Alox15 (arachidonate 15-lipoxygenase)
- Arih2 (ariadne RBR E3 ubiquitin protein ligase 2)
- Blmh (bleomycin hydrolase)
- Brca1 (breast cancer 1, early onset)
- C9orf72 (C9orf72, member of C9orf72-SMCR8 complex)
- Cacna1c (calcium channel, voltage-dependent, L type, alpha 1C subunit)
- Clec10a (C-type lectin domain family 10, member A)
- Clpp (caseinolytic mitochondrial matrix peptidase proteolytic subunit)
- Ctse (cathepsin E)
- Ctsl (cathepsin L)
- Diaph1 (diaphanous related formin 1)
- Dsg4 (desmoglein 4)
- Elovl3 (ELOVL fatty acid elongase 3)
- Eps15 (EGFR pathway substrate 15)
- Ereg (epiregulin)
- Fads2 (fatty acid desaturase 2)
- Fasl (Fas ligand)
- Fgl1 (fibrinogen-like protein 1)
- Fgr (FGR proto-oncogene, Src family tyrosine kinase)
- Foxo3 (forkhead box O3)
- Foxp3 (forkhead box P3)
- Fto (FTO alpha-ketoglutarate dependent dioxygenase)
- Gpx8 (glutathione peroxidase 8 (putative))
- Gsdma (gasdermin A)
- Hic1 (hypermethylated in cancer 1)
- Irf2 (interferon regulatory factor 2)
- Itgb2 (integrin beta 2)
- Itgb3 (integrin beta 3)
- Kitl (kit ligand)
- Mefv (Mediterranean fever)
- Mme (membrane metallo endopeptidase)
- Mta2 (metastasis-associated gene family, member 2)
- Ndfip1 (Nedd4 family interacting protein 1)
- Nfkbia (nuclear factor of kappa light polypeptide gene enhancer in B cells inhibitor, alpha)
- Nfkbiz (nuclear factor of kappa light polypeptide gene enhancer in B cells inhibitor, zeta)
- Nlrp3 (NLR family, pyrin domain containing 3)
- Pkp3 (plakophilin 3)
- Plcg2 (phospholipase C, gamma 2)
- Plgrkt (plasminogen receptor, C-terminal lysine transmembrane protein)
- Polb (polymerase (DNA directed), beta)
- Rag1 (recombination activating 1)
- Dsc1 (desmocollin 1)
- Rel (Rel proto-oncogene, NFKB subunit)
- Relb (Relb proto-oncogene, NFKB subunit)
- Zfp36 (zinc finger protein 36)
- Scn9a (sodium channel, voltage-gated, type IX, alpha)
- Sh3bp2 (SH3-domain binding protein 2)
- Sharpin (SHANK-associated RH domain interacting protein)
- Slc30a4 (solute carrier family 30 (zinc transporter), member 4)
- Slc33a1 (solute carrier family 33 (acetyl-CoA transporter), member 1)
- Stard7 (StAR related lipid transfer domain containing 7)
- Tinf2 (Terf1 (TRF1)-interacting nuclear factor 2)
- Tmem79 (transmembrane protein 79)
- Top3b (topoisomerase (DNA) III beta)
- Trex1 (three prime repair exonuclease 1)
- Trim21 (tripartite motif-containing 21)
- Trpv3 (transient receptor potential cation channel, subfamily V, member 3)
- Vdr (vitamin D (1,25-dihydroxyvitamin D3) receptor)
